Disease: primary coenzyme Q10 deficiency 2
Species: Rattus norvegicus
Database: Rat Genome Database disease ontology annotations
Description: A primary coenzyme Q10 deficiency that has material basis in an autosomal recessive mutation of the PDSS1 gene on chromosome 10p12.1.
Identifier: DOID:0070239
Synonyms: COQ10D2; deafness-encephaloneuropathy-obesity-valvulopathy syndrome; hearing loss-encephaloneuropathy-obesity-valvulopathy syndrome; PDSS1-RELATED CONDITION
Parent terms: is a coenzyme Q10 deficiency disease
Evidence codes: ISO sequence orthology

Genes annotated directly (1):
- Pdss1 (decaprenyl diphosphate synthase subunit 1): ISO from OMIM; ISO from ClinVar PMID:17332895
